Organism: Homo sapiens
Source: miEAA, GO Annotations indirect mature

microRNAs (21):
hsa-let-7a-5p, hsa-let-7b-5p, hsa-let-7c-5p, hsa-let-7d-5p, hsa-let-7e-5p, hsa-let-7f-5p, hsa-let-7g-5p, hsa-let-7i-5p, hsa-miR-202-3p, hsa-miR-335-5p, hsa-miR-34a-5p, hsa-miR-4458, hsa-miR-4500, hsa-miR-4678, hsa-miR-4699-3p, hsa-miR-5683, hsa-miR-711, hsa-miR-7162-3p, hsa-miR-8064, hsa-miR-8485, hsa-miR-98-5p

microRNA set: fast, calcium ion-dependent exocytosis of neurotransmitter (GO:0098746)
